Relations of Homo sapiens TEX12 in curated interaction databases, through Pathway Commons

TEX12 interacts with AIMP2 (IntAct/BioGRID) [PMID 32296183]; AP2B1 (IntAct/BioGRID) [PMID 32296183]; BACE2 (IntAct) [PMID 32814053]; CCNC (IntAct/BioGRID) [PMID 32296183]; CEP57 (IntAct/BioGRID) [PMID 32296183]; COX5B (IntAct/BioGRID) [PMID 32296183]; CRYAA (IntAct) [PMID 32814053]; DYNC1H1 (IntAct) [PMID 32814053]; FAM161B (IntAct/BioGRID) [PMID 32296183]; FAM9C (IntAct/BioGRID) [PMID 32296183]; FGFR3 (IntAct) [PMID 32814053]; GRIN2C (IntAct) [PMID 32814053]; HRAS (IntAct) [PMID 32814053]; INCA1 (IntAct/BioGRID) [PMID 32296183]; KCNIP3 (IntAct) [PMID 32814053]; KLF11 (IntAct) [PMID 32814053]; LENG1 (IntAct/BioGRID) [PMID 32296183]; MESD (IntAct/BioGRID) [PMID 32296183]; MSGN1 (IntAct/BioGRID) [PMID 32296183]; NUP54 (IntAct/BioGRID) [PMID 32296183]; NUP58 (IntAct) [PMID 32814053]; OIP5 (IntAct/BioGRID) [PMID 32296183]; PAK1 (IntAct) [PMID 32814053]; PPP1R13B (IntAct/BioGRID) [PMID 32296183]; SGF29 (IntAct/BioGRID) [PMID 32296183].
TEX12 interacts with SMARCE1 (IntAct/BioGRID) [PMID 32296183]; SUOX (IntAct/BioGRID) [PMID 32296183]; SYCE2 (IntAct/BioGRID) [PMID 31437213, 32296183]; UBQLN1 (IntAct) [PMID 32814053]; ZNF835 (IntAct/BioGRID) [PMID 32296183].
TEX12 is in a complex with SYCE1 (IntAct) [PMID 14681455, 27142324, 34373646]; SYCE2 (IntAct) [PMID 14681455, 27142324, 34373646]; SYCE3 (IntAct) [PMID 14681455, 27142324, 34373646]; SYCP1 (IntAct) [PMID 14681455, 27142324, 34373646]; SYCP2 (IntAct) [PMID 14681455, 27142324, 34373646]; SYCP3 (IntAct) [PMID 14681455, 27142324, 34373646].